axial mesoderm formation
Mus musculus, Gene Ontology annotations

The process that gives rise to the axial mesoderm. This process pertains to the initial formation of the structure from unspecified parts.

Identifier: GO:0048320
Parent terms: is a mesoderm formation; part of axial mesoderm morphogenesis
Child terms with annotated genes: axial mesodermal cell differentiation (1)
Aspect: biological process
Evidence codes: IMP mutant phenotype

Genes annotated directly (2):
- Axin1 (axin 1): acts upstream of or within, IMP PMID:9230313
- Epha2 (Eph receptor A2): acts upstream of or within, IMP PMID:11287184

Further genes annotated to more specific terms (1):
- Nodal (nodal growth differentiation factor)
